Gene set: endocytic recycling
Species: Homo sapiens
Database: Harmonizome dataset GO Biological Process Annotations 2023
Description: The directed movement of membrane-bounded vesicles from recycling endosomes back to the plasma membrane where they are recycled for further rounds of transport. (Gene Ontology, GO_0032456)
Link: http://amigo.geneontology.org/amigo/term/GO_0032456
Set type: biological process
Association: gene-biological process associations from curated gene annotations
Measurement: association by literature curation

Genes (65):
ACAP2, ANKRD27, ANKRD50, ARF6, ARL4C, ATP6AP1, BLTP1, CCDC22, CCDC93, CMTM6, DENND1A, DENND1B, DENND1C, EHD1, EHD2, EHD3, EHD4, EIPR1, ENTR1, EPS15, HGS, LMTK2, MICALL1, MICALL2, PTPN23,
RAB11B, RAB11FIP3, RAB11FIP4, RAB13, RAB14, RAB17, RAB35, RAB7A, SNF8, SNX12, SNX17, SNX27, SNX3, SNX33, SNX4, SNX7, STX12, STX16, STX6, TRARG1, VAMP4, VPS13B, VPS26A, VPS26C, VPS29,
VPS35, VPS35L, VPS39, VPS50, VPS51, VPS52, VPS53, VTI1A, WASH2P, WASH3P, WASH4P, WASH6P, WASHC1, WASHC2C, WIPF3
